Organism: Caenorhabditis elegans
Source: WormBase anatomy annotations

Genes expressed here (1):
- dig-1 (Mesocentin): WBPaper00028377

Structure: SM1R.pp
post-embryonic cell of pedigree SM1R.pp
Identifier: WBbt:0007309
Parent terms: is a post-embryonic cell
